Disease: Gaucher's disease type II
Species: Caenorhabditis elegans
Database: Alliance of Genome Resources disease annotations
Description: A Gaucher's disease characterized by rapid neurologic deterioration with cranial nerve and extrapyramidal tract involvement that has material basis in homozygous or compound heterozygous mutation in the GBA1 gene on chromosome 1q22.
Identifier: DOID:0110958
Synonyms: acute cerebral Gaucher disease; acute neuronopathic Gaucher disease; Gaucher disease, acute neuronopathic type; Gaucher disease type 2; Gaucher disease, type II; GD2
Parent terms: is a Gaucher's disease
Evidence codes: IEA electronic annotation

Associated genes (4):
- gba-1 (Putative glucosylceramidase 1): implicated via orthology, IEA based on GBA1 (Hsa), Gba1 (Mmu)
- gba-2 (Putative glucosylceramidase 2): implicated via orthology, IEA based on GBA1 (Hsa), Gba1 (Mmu)
- gba-3 (Putative glucosylceramidase 3): implicated via orthology, IEA based on GBA1 (Hsa), Gba1 (Mmu)
- gba-4 (Putative glucosylceramidase 4): implicated via orthology, IEA based on GBA1 (Hsa), Gba1 (Mmu)
